Organism: Homo sapiens
Source: Enrichr library lncHUB lncRNA Co-Expression
Set type: genes whose expression correlates most with the named gene across public RNA-seq samples
Resource: https://amp.pharm.mssm.edu/lnchub/

Genes (100):
ACSBG2, ACTL7A, ACTL7B, ACTL9, ACTRT2, ADAM30, AKAP4, ANKRD7, BCL9L, BOD1L2, BPIFA3, BRD4, C10orf120, C10orf53, C10orf62, C16orf78, C16orf82, C1orf185, C20orf144, C20orf173, CALHM2, CAPZA3, CATSPERZ, CCDC42, CCDC54,
CCDC70, CCIN, CCT8L2, CDR2L, CEBPB, CETN1, CIMIP4, CMTM2, CYLC2, DKKL1, DNAJB8, EPPIN, EPPIN-WFDC6, EPPK1, FAM24A, FAM47B, FSCB, GARIN3, GK2, H1-7, HMGB4, IER5L, IQCF2, IQCF3, IRGC,
KIF2B, LELP1, MROH6, MUC16, ODF1, OOSP2, P3R3URF, PAPOLB, PDHA2, PGK2, PHF7, POM121L12, PPP3R2, PRKACG, PRM1, PRM2, PRM3, PRR30, PRRX2, RNF151, SAXO1, SCP2D1, SEPTIN12, SHCBP1L, SMCP,
SPATA16, SPATA19, SPATA3, SPATA31F1, SPEM1, SPEM2, SPPL2C, SSMEM1, SUN5, TEX38, TEX44, TEX51, TKTL2, TMCO2, TMCO5A, TNP2, TPD52L3, TPM4, TSACC, TSSK1B, TWIST2, UBQLN3, WT1, ZNRF4, ZPBP

Gene list: PRRX2-AS1
